ETV5 (ETS variant transcription factor 5)
Homo sapiens, ChEA3 tissue library, liver

Content: genes co-expressed with the factor in samples of this tissue

Co-expressed genes (300):
CHN1, TSPAN5, TMEM237, NES, REEP2, NALF1, SIX1, CHSY1, CTHRC1, TIMP2, TBX5, DBIL5P, TNFRSF19, APCDD1, ADGRA2, FZD6, ANTXR1, FGF20, EPHB2, BRF2, SHC3, XXYLT1, LRRN4CL, HMGN1P13, SIX4,
GNA12, HMGA2, ROBO3, DDX24, EDIL3, UCHL1, FZD7, PIANP, PRNP, NTM, ABR, KIRREL1, LEF1, PPM1AP1, PAMR1, TMEM184B, CORO2B, GNL1, SV2A, FRMD6, TMEM240, DZIP1, CNTNAP1, SMIM43, AC006987.4,
NXN, HOXB5, AC000041.10, RIPPLY2, FAM171A2, COLGALT2, ANO4, NAT14, SYT11, GLI1, TWSG1, LRRC17, ARHGAP1, TMEM35A, PARVA, HRH1, EXT2, PAFAH1B1, RBFOX2, EMILIN1, ABCC1, SMAD3, ISL2, SP7, RP11-168A11.4,
PPP3CB, CH17-164J11.1, C2CD2, SOCS5, GJA3, RP11-304F15.5, ASCL5, DKK3, WFIKKN2, CIMIP2B, UBE2Z, MXRA8, ARMC9, WLS, RASL11B, LORICRIN, ATP6V1G2, PLCB4, SEPTIN2, ITGA2, FOXD1, CKAP4, ARSB, LTBP2, ATG13,
SLC1A5, F2R, GDF5, PGM5, CYP4F34P, PCDH18, RGS20, KIF7, MAN1B1, LPAR1, POLR3D, MUCL1, MAMDC2, SEPTIN11, HIC1, BDKRB2, DCTN1, SPRED1, TRIM62, VAX2, GALNT5, CLSTN1, LRP4, PTX4, TBX2,
LOXL2, TWIST2, TPD52L2, TPM2, RXFP3, SPRR2D, ALDH1L2, DDR2, NT5DC2, PEA15, GEM, COL11A2, TRPC1, TMEFF2, TUBA1A, UBFD1, HOMER3, GLI2, RASGRF2, TOMM20, CSNK1E, CSPG4, COL1A1, DMP1, RP11-178C3.8,
TLCD3A, C14orf132, EIF3L, CTD-2367A17.1, FKBP10, MAP1A, ISM1, CACNA1I, MXRA7, SYNC, MYH9, VSIG8, PCDHGC3, PTCHD4, KRTAP6-2, EVA1B, ADGRB2, EPB41L2, BCL2L2, AC013403.13, ELAVL1, TGFBR2, SMG6, CBX6, EFEMP2,
SH3RF3, ITGB5, PYCR1, CHST10, FAIM2, LIX1, SPRR2C, HDLBP, CDRT15P2, RRAGC, LGALS1, RP11-611L7.2, P3H3, CACNA2D1, PCSK2, GAS6, PRKCA, LRP11, ADAM9, LOXL1, ETV4, NXPE3, RAB23, ELN, CCDC86,
IBSP, AC072052.7, ZNF496, LTBP1, SCARA3, KAZALD1, LZTS2, KITLG, FRMD5, FSTL1, CLIP3, COL5A2, GDF1, RP11-973N13.5, MAP4, RP11-598D12.4, ULBP1, CTD-2224J9.4, MEPE, FJX1, RGMB, PLPPR4, RP11-579D7.8, GLT8D2, TMSB4XP8,
RP4-614C10.1, ATN1, AXL, CD44, ATP5PBP5, AFAP1, DCBLD2, HOXA5, COL6A1, RP1-140J1.4, FKBP14, CLIP2, KLKP1, RP11-627D16.2, SLC39A13, ADAM19, HOXB6, PXDN, YWHAE, CYP4F35P, LAMP5, POGLUT2, ASIC1, RP11-73M18.2, WIF1,
ANGPTL2, SEPTIN9, COL16A1, IKBIP, UACA, SNCB, SOX8, FOXL1, VOPP1, ANXA5, TXLNB, CREB3L1, CAPRIN1, TRHDE, TMEM181, PALLD, ALX4, JAKMIP3, TAGLN, SACS, MRAS, CAVIN1, GPX8, SERPINH1, FMN2,
USP22, COL12A1, ETV1, WDR47, LIPI, CYTH3, CDKN1A, CHRNA3, CDK15, TEAD4, CTD-3074O7.7, MTCL3, OR7E154P, CFAP144, SOX9, STX6, DBN1, TENM4, GPR176, TMEM158, KCND2, TSHZ3, BNIP3P41, COL4A2, MARCHF4
